# TG(14:1(9Z)/20:4(8Z,11Z,14Z,17Z)/18:3(9Z,12Z,15Z))

Organism: Homo sapiens
Source: Harmonizome dataset HMDB Metabolites of Enzymes
Set type: metabolite
Association: protein-metabolite associations by manual literature curation
Measurement: association by literature curation

Genes (34):
- DGAT1 (diacylglycerol O-acyltransferase 1)
- APOA5 (apolipoprotein A5)
- MOGAT2 (monoacylglycerol O-acyltransferase 2)
- P4HB (prolyl 4-hydroxylase subunit beta)
- CPT2 (carnitine palmitoyltransferase 2)
- CEL (carboxyl ester lipase)
- CPT1A (carnitine palmitoyltransferase 1A)
- PNLIPRP1 (pancreatic lipase related protein 1)
- MOGAT3 (monoacylglycerol O-acyltransferase 3)
- PNLIP (pancreatic lipase)
- PNLIPRP2 (pancreatic lipase related protein 2 (gene/pseudogene))
- PNPLA4 (patatin like domain 4, phospholipase and triacylglycerol lipase)
- APOC3 (apolipoprotein C3)
- LIPC (lipase C, hepatic type)
- CD36 (CD36 molecule (CD36 blood group))
- LIPG (lipase G, endothelial type)
- LIPE (lipase E, hormone sensitive type)
- APOB (apolipoprotein B)
- MGLL (monoglyceride lipase)
- MTTP (microsomal triglyceride transfer protein)
- CETP (cholesteryl ester transfer protein)
- APOA4 (apolipoprotein A4)
- SLC27A1 (solute carrier family 27 member 1)
- PNPLA3 (patatin like domain 3, 1-acylglycerol-3-phosphate O-acyltransferase)
- MOGAT1 (monoacylglycerol O-acyltransferase 1)
- LIPA (lipase A, lysosomal acid type)
- CES1 (carboxylesterase 1)
- CPT1B (carnitine palmitoyltransferase 1B)
- APOA1 (apolipoprotein A1)
- APOE (apolipoprotein E)
- LPL (lipoprotein lipase)
- DGAT2 (diacylglycerol O-acyltransferase 2)
- LIPF (lipase F, gastric type)
- PLB1 (phospholipase B1)

Link: http://www.hmdb.ca/metabolites/HMDB48315
